# Neomycin, kanamycin and gentamicin biosynthesis

Organism: Homo sapiens
Source: miEAA, KEGG mature

microRNAs (58):
hsa-let-7b-5p, hsa-miR-10a-5p, hsa-miR-10b-5p, hsa-miR-124-3p, hsa-miR-125a-5p, hsa-miR-125b-5p, hsa-miR-1277-5p, hsa-miR-1295b-3p, hsa-miR-1296-5p, hsa-miR-143-3p, hsa-miR-155-5p, hsa-miR-181b-5p, hsa-miR-190a-3p, hsa-miR-199a-5p, hsa-miR-23b-3p, hsa-miR-30a-5p, hsa-miR-3163, hsa-miR-3191-3p, hsa-miR-3202, hsa-miR-329-3p, hsa-miR-335-5p, hsa-miR-362-3p, hsa-miR-375-3p, hsa-miR-3909, hsa-miR-3924,
hsa-miR-3941, hsa-miR-409-3p, hsa-miR-4263, hsa-miR-4302, hsa-miR-4509, hsa-miR-4524b-3p, hsa-miR-4533, hsa-miR-4744, hsa-miR-4789-3p, hsa-miR-4789-5p, hsa-miR-4799-5p, hsa-miR-484, hsa-miR-5011-5p, hsa-miR-5580-3p, hsa-miR-568, hsa-miR-576-5p, hsa-miR-603, hsa-miR-6072, hsa-miR-6079, hsa-miR-615-3p, hsa-miR-627-3p, hsa-miR-6733-3p, hsa-miR-6758-3p, hsa-miR-6795-5p, hsa-miR-6852-3p,
hsa-miR-6887-5p, hsa-miR-6891-3p, hsa-miR-8080, hsa-miR-8485, hsa-miR-92b-5p, hsa-miR-93-5p, hsa-miR-98-5p, hsa-miR-99b-5p
